congenital diarrhea 7 with exudative enteropathy
Xenopus laevis, Alliance of Genome Resources disease annotations

A congenital diarrhea characterized by early-onset nonbloody watery diarrhea and unresponsiveness to soy-based or elemental formulas that has material basis in homozygous or compound heterozygous mutation in the DGAT1 gene on chromosome 8q24.

Identifier: DOID:0060778
Synonyms: congenital chronic diarrhea with exudative enteropathy; congenital chronic diarrhea with protein-losing enteropathy; congenital chronic diarrhoea with exudative enteropathy; congenital chronic diarrhoea with protein-losing enteropathy; congenital diarrhoea 7 with exudative enteropathy; DIAR7
Parent terms: is a autosomal recessive disease; is a congenital diarrhea; is a Infantile Diarrhea
Evidence codes: IEA electronic annotation

Associated genes (1):
- dgat1.L (diacylglycerol O-acyltransferase 1 L homeolog): implicated via orthology, IEA based on DGAT1 (Hsa)
